GDF15 (Homo sapiens): relations recorded in curated interaction databases

GDF15 interacts with AR (BIND/BioGRID) [PMID 16137620, 32814769]; ARMC8 (BioGRID) [PMID 33961781]; ASS1 (BioGRID) [PMID 33961781]; ATF2 (BIND) [PMID 15546613]; BLVRA (BIND) [PMID 16137620]; C1QBP (BioGRID) [PMID 33961781]; C1orf54 (BioGRID) [PMID 33961781]; CARM1 (BIND) [PMID 16137620]; CBX3 (IntAct/BioGRID) [PMID 32296183]; CCDC85C (BioGRID) [PMID 33961781]; CDC6 (BIND) [PMID 16109380]; CELA3B (BioGRID) [PMID 33961781]; CFC1 (BioGRID) [PMID 33961781]; CHST8 (BioGRID) [PMID 33961781]; CLDN11 (BIND) [PMID 15924147]; CREBBP (BIND) [PMID 15829968]; CRLF1 (BioGRID) [PMID 33961781]; CST5 (BioGRID) [PMID 33961781]; CTNNB1 (BIND) [PMID 15829968]; DPEP2 (BioGRID) [PMID 33961781]; E2F4 (BIND) [PMID 11799067, 15525513, 15782160]; ENG (IntAct/BioGRID) [PMID 31540324]; EP300 (BIND) [PMID 16137620]; ERBIN (BioGRID) [PMID 33961781]; GFRAL (IntAct) [PMID 28953886].
GDF15 interacts with GID4 (BioGRID) [PMID 33961781]; GID8 (BioGRID) [PMID 33961781]; GML (BioGRID) [PMID 33961781]; HDLBP (BioGRID) [PMID 36244648]; HMGA1 (BIND) [PMID 15924147]; HNF4A (BIND) [PMID 14988562]; HOXA1 (IntAct/BioGRID) [PMID 32296183]; HSPA5 (BioGRID) [PMID 33961781]; HTRA2 (BioGRID) [PMID 33961781]; IL5RA (BioGRID) [PMID 33961781]; JUN (BIND) [PMID 15546613]; KAT5 (BIND) [PMID 15829968]; KRTAP12-2 (IntAct/BioGRID) [PMID 32296183]; LY86 (BioGRID) [PMID 33961781]; MAEA (BioGRID) [PMID 33961781]; MAPK14 (IntAct/BioGRID) [PMID 18230642, 18624398]; MBD3 (BIND) [PMID 14633992]; MCM5 (BIND) [PMID 16109380]; MDFI (IntAct/BioGRID) [PMID 19060904, 32296183]; MECP2 (BIND) [PMID 14633992]; MED1 (BIND) [PMID 16137620]; MKLN1 (BioGRID) [PMID 33961781]; MORC3 (BioGRID) [PMID 33961781]; MRPL50 (IntAct/BioGRID) [PMID 26496610]; MSTN (BioGRID) [PMID 33961781].
GDF15 interacts with NCOA1 (BIND) [PMID 16137620]; NCOA2 (BIND) [PMID 16137620]; NCOA3 (BIND) [PMID 16137620]; NLGN3 (IntAct/BioGRID) [PMID 25464930]; NTRK3 (IntAct/BioGRID) [PMID 35384245]; NUDCD2 (BioGRID) [PMID 32665550]; NUP58 (IntAct/BioGRID) [PMID 26496610]; OIT3 (BioGRID) [PMID 33961781]; ORC1 (BIND) [PMID 16109380]; ORC2 (BIND) [PMID 15910003, 16109380]; ORC4 (BIND) [PMID 16109380]; PDGFRA (BioGRID) [PMID 33961781]; PI15 (BioGRID) [PMID 33961781]; POLR2A (BIND) [PMID 15899964]; PRG2 (BioGRID) [PMID 33961781]; PRG3 (BioGRID) [PMID 33961781]; PRKCB (IntAct/BioGRID) [PMID 31980649]; PRKD1 (IntAct/BioGRID) [PMID 31980649]; PTCH1 (BioGRID) [PMID 33961781]; RAB3IP (BioGRID) [PMID 33961781]; RAF1 (BioGRID) [PMID 36244648]; RANBP10 (BioGRID) [PMID 33961781]; RANBP9 (BioGRID) [PMID 33961781]; RBL2 (BIND) [PMID 15525513]; RMND5A (IntAct/BioGRID) [PMID 28514442, 33961781].
GDF15 interacts with RMND5B (BioGRID) [PMID 33961781]; RUVBL1 (BIND) [PMID 15829968]; SAE1 (IntAct/BioGRID) [PMID 26496610]; SCAP (BioGRID) [PMID 33961781]; SDHA (BioGRID) [PMID 33961781]; SERPINB13 (BIND) [PMID 15829968]; SETD4 (IntAct/BioGRID) [PMID 26496610]; SLURP1 (BioGRID) [PMID 33961781]; SORL1 (BioGRID) [PMID 33961781]; SP1 (BIND) [PMID 15838506]; SQSTM1 (BioGRID) [PMID 30581152]; STAT5A (IntAct/BioGRID) [PMID 26496610]; TACC3 (IntAct/BioGRID) [PMID 32296183]; TAF1 (BIND) [PMID 15899964, 15988478]; TAGLN (IntAct) [PMID 32774160]; TBP (BIND) [PMID 16137620]; TCEAL9 (BioGRID) [PMID 33961781]; TMEM102 (BioGRID) [PMID 33961781]; TMEM106A (BioGRID) [PMID 33961781]; TP53 (BIND/IntAct/BioGRID) [PMID 16009130, 34591612]; TP73 (BIND) [PMID 15893728]; WDR26 (BioGRID) [PMID 33961781]; WDR5 (BioGRID) [PMID 33022573]; XRCC5 (BIND) [PMID 15910003]; YPEL5 (BioGRID) [PMID 33961781].
GDF15 interacts with ZMYND19 (BioGRID) [PMID 33961781].
GDF15 is in a complex with ERBB2 (CORUM) [PMID 29636108].